# peroxisome biogenesis disorder

Organism: Homo sapiens
Source: GenCC gene-disease validity submissions

Genes (14):
- PEX1 (peroxisomal biogenesis factor 1): strong (autosomal recessive, PanelApp Australia) PMID:26387595; definitive (autosomal recessive, G2P) PMID:9398847
- PEX10 (peroxisomal biogenesis factor 10): definitive (autosomal recessive, ClinGen) PMID:9683594 PMID:9700193; strong (autosomal recessive, PanelApp Australia) PMID:30640048
- PEX11B (peroxisomal biogenesis factor 11 beta): definitive (autosomal recessive, ClinGen) PMID:12024045 PMID:12096124
- PEX12 (peroxisomal biogenesis factor 12): definitive (autosomal recessive, ClinGen) PMID:9090384 PMID:9354782; strong (autosomal recessive, PanelApp Australia) PMID:9354782 PMID:9632816
- PEX13 (peroxisomal biogenesis factor 13): definitive (autosomal recessive, ClinGen) PMID:10332040 PMID:12096124; strong (autosomal recessive, PanelApp Australia) PMID:10332040 PMID:10441568
- PEX14 (peroxisomal biogenesis factor 14): definitive (autosomal recessive, ClinGen) PMID:9094717 PMID:15146459
- PEX16 (peroxisomal biogenesis factor 16): definitive (autosomal recessive, ClinGen) PMID:9837814 PMID:11890679; strong (autosomal recessive, PanelApp Australia) PMID:9837814 PMID:11890679
- PEX19 (peroxisomal biogenesis factor 19): definitive (autosomal recessive, ClinGen) PMID:10051604 PMID:12096124
- PEX2 (peroxisomal biogenesis factor 2): definitive (autosomal recessive, ClinGen) PMID:1546315 PMID:9452066; strong (autosomal recessive, PanelApp Australia) PMID:1546315 PMID:10528859
- PEX26 (peroxisomal biogenesis factor 26): definitive (autosomal recessive, ClinGen) PMID:12717447 PMID:12851857; strong (autosomal recessive, PanelApp Australia) PMID:12717447 PMID:15858711
- PEX3 (peroxisomal biogenesis factor 3): definitive (autosomal recessive, ClinGen) PMID:10958759 PMID:12096124; strong (autosomal recessive, PanelApp Australia) PMID:10942428 PMID:10958759
- PEX5 (peroxisomal biogenesis factor 5): definitive (autosomal recessive, ClinGen) PMID:7719337 PMID:9288097; strong (autosomal recessive, PanelApp Australia) PMID:7719337 PMID:20301621
- PEX6 (peroxisomal biogenesis factor 6): definitive (autosomal recessive, ClinGen) PMID:8670792 PMID:12717447; strong (autosomal dominant, PanelApp Australia) PMID:29220678
- PEX7 (peroxisomal biogenesis factor 7): definitive (autosomal recessive, ClinGen) PMID:9090381 PMID:10083738; strong (autosomal recessive, PanelApp Australia) PMID:11781871 PMID:12325024

Shown not to apply (2):
- PEX11A (peroxisomal biogenesis factor 11 alpha): no known disease relationship (autosomal recessive, ClinGen) PMID:12417726 PMID:23169785
- PEX11G (peroxisomal biogenesis factor 11 gamma): no known disease relationship (autosomal recessive, ClinGen)

Identifier: MONDO:0019234
